Organism: Homo sapiens
Source: Harmonizome dataset HPO Gene-Disease Associations
Set type: phenotype
Association: gene-phenotype associations by mapping disease genes to disease phenotypes
Measurement: association by data aggregation

Genes (76):
SDHA, PDP1, BOLA3, MT-TL1, SLC25A3, ETFB, CPT2, TSFM, NDUFV1, MT-ND5, NDUFV2, FBXL4, MT-ND4, MT-ND1, NDUFS3, ATPAF2, SUCLA2, GFER, NDUFAF5, AK2, NUBPL, MT-CO2, MT-TF, NDUFAF4, CYBA,
MT-TS2, NDUFAF3, ACAD8, CAMKMT, PREPL, TAFAZZIN, ISCU, SLC3A1, TMEM70, NDUFS1, NDUFB9, NDUFS4, NDUFB3, NDUFS2, DGUOK, ATP5F1E, CYBB, NDUFA11, HMGCL, FOXRED1, AGK, NDUFAF2, SDHAF1, PDHX, NDUFS6,
EARS2, CTNS, TRMU, ETFA, MT-TS1, MT-CO3, HADHA, DNAJC19, MT-TH, PDHA1, MT-CO1, ACADM, MT-ND6, ETFDH, MT-TW, PEX5, POLG, FXN, NFU1, NDUFA1, NDUFAF1, ACADVL, MT-TQ, PPM1B, SERAC1,
TK2

Gene set: abnormality of the mitochondrion
An anomaly of the mitochondrion, the membranous cytoplasmic organelle the interior of which is subdivided by cristae. The mitochondrion is a self replicating organelle that is the site of tissue respiration. (Human Phenotype Ontology, HP_0012103)
Link: http://compbio.charite.de/hpoweb/showterm?id=HP:0012103
